Organism: Homo sapiens
Source: Enrichr library Rummagene signatures
Set type: gene sets mined from supplementary tables of open-access papers
Resource: https://rummagene.com/

Labelled down (19):
- CNDP1 (carnosine dipeptidase 1)
- SHISAL1 (shisa like 1)
- AKR1C3 (aldo-keto reductase family 1 member C3)
- ESRRG (estrogen related receptor gamma)
- PPY (pancreatic polypeptide)
- ABCG5 (ATP binding cassette subfamily G member 5)
- ISL1 (ISL LIM homeobox 1)
- AKR1C1 (aldo-keto reductase family 1 member C1)
- SCD (stearoyl-CoA desaturase)
- CYP26B1 (cytochrome P450 family 26 subfamily B member 1)
- CCK (cholecystokinin)
- PPARGC1A (PPARG coactivator 1 alpha)
- ABCG8 (ATP binding cassette subfamily G member 8)
- GHRL (ghrelin and obestatin prepropeptide)
- AKR1C2 (aldo-keto reductase family 1 member C2)
- ABCC2 (ATP binding cassette subfamily C member 2)
- SLC5A11 (solute carrier family 5 member 11)
- ST6GALNAC1 (ST6 N-acetylgalactosaminide alpha-2,6-sialyltransferase 1)
- AKR1C4 (aldo-keto reductase family 1 member C4)

Set: PMC7061489-NIHMS1529571-supplement-1529571 Supp Tab2.xlsx-intestine DEGs down-Unnamed 1
Study: PMC7061489
